46,XY sex reversal 7
Danio rerio, Alliance of Genome Resources disease annotations

A 46 XY sex reversal characterized by an XY karyotype, phenotypically female genitalia and failure to develop secondary sexual characteristics at puberty including menstruation that has material basis in homozygous or compound heterozygous mutation in DHH on chromosome 12q13.12.

Identifier: DOID:0111774
Synonyms: DHH-related 46,XY gonadal dysgenesis, complete; DHH-related 46,XY gonadal dysgenesis, complete or partial; DHH-related 46,XY sex reversal, partial or complete; GDXYM; SRXY7; XY gonadal dysgenesis, male limited
Parent terms: is a autosomal recessive disease; is a 46,XY complete gonadal dysgenesis
Evidence codes: IEA electronic annotation

Associated genes (1):
- dhh (desert hedgehog signaling molecule): implicated via orthology, IEA based on DHH (Hsa)
